Set: Congenital Hypogonadotropic Hypogonadism
Species: Homo sapiens
Database: Harmonizome dataset DisGeNET Gene-Disease Associations
Link: https://www.disgenet.org/browser/0/1/0/C3899503
Set type: disease
Association: gene-disease associations curated from genetic association studies
Measurement: genetic association by data aggregation from genome-wide association and other genetic association studies

Genes (21):
NTN1, FGFR1, CGB5, GNRH1, WDR11, TACR3, CGA, CGB8, KISS1, KLB, SEMA3A, CHD7, FLRT3, SEMA7A, TAC3, PROK2, ANOS1, GNRHR, KISS1R, AMH, CGB3
